Organism: Danio rerio
Source: Gene Ontology annotations
Aspect: biological process
Evidence codes: IBA biological aspect of ancestor; IMP mutant phenotype

Genes annotated directly (4):
- palm1a (paralemmin 1a): involved in, IBA
- palm1b (paralemmin 1b): involved in, IBA
- prkcg (protein kinase C, gamma): acts upstream of or within, IMP PMID:20525069
- sez6a (seizure related 6 homolog a): involved in, IBA

GO term: synapse maturation
The process that organizes a synapse so that it attains its fully functional state. Synaptic maturation plays a critical role in the establishment of effective synaptic connections in early development.
Identifier: GO:0060074
Synonyms: synaptic maturation
Parent terms: is a developmental maturation; is a synapse organization; part of nervous system development
